regulation of fungal-type cell wall organization
Schizosaccharomyces pombe, Gene Ontology annotations

Any process that modulates the rate, frequency or extent of the formation, arrangement of constituent parts, or disassembly of the fungal-type cell wall.

Identifier: GO:0060237
Synonyms: regulation of fungal-type cell wall organisation
Parent terms: is a regulation of cellular component organization; is a regulation of cell wall organization or biogenesis
Regulates: regulates fungal-type cell wall organization
Aspect: biological process
Evidence codes: IBA biological aspect of ancestor; IMP mutant phenotype

Genes annotated directly (3):
- klf1 (DNA-binding transcription factor, zf-fungal binuclear cluster type Klf1): involved in, IMP PMID:24167631
- pek1 (MAP kinase kinase Pek1): involved in, IBA
- rga5 (Rho-type GTPase-activating protein Rga5): involved in, IBA
